Organism: Danio rerio
Source: FishEnrichr library GO Biological Process 2018
Set type: genes annotated to a Gene Ontology biological process

Genes (54):
- agbl5 (AGBL carboxypeptidase 5)
- amotl2a (angiomotin like 2a)
- atr (ATR checkpoint kinase)
- b9d1 (B9 domain containing 1)
- b9d2 (B9 domain containing 2)
- bbs4 (Bardet-Biedl syndrome 4)
- bbs7 (Bardet-Biedl syndrome 7)
- bbs9 (Bardet-Biedl syndrome 9)
- cenpf (centromere protein F)
- cep162 (centrosomal protein 162)
- cep19 (centrosomal protein 19)
- cetn4 (centrin 4)
- cfap53 (cilia and flagella associated protein 53)
- cnga2a (cyclic nucleotide gated channel subunit alpha 2a)
- cpap (centrosome assembly and centriole elongation protein)
- dld (deltaD)
- dmtn (dematin actin binding protein)
- dnaaf1 (dynein axonemal assembly factor 1)
- dnaaf11 (dynein axonemal assembly factor 11)
- dnaaf4 (dynein axonemal assembly factor 4)
- dync2li1 (dynein, cytoplasmic 2, light intermediate chain 1)
- dynlt5 (dynein light chain Tctex-type family member 5)
- dzip1l (DAZ interacting zinc finger protein 1 like)
- enpp2 (ectonucleotide pyrophosphatase/phosphodiesterase 2)
- exoc5 (exocyst complex component 5)
- fgf4 (fibroblast growth factor 4)
- ift122 (intraflagellar transport 122 homolog (Chlamydomonas))
- inpp5b (inositol polyphosphate-5-phosphatase B)
- inpp5e (inositol polyphosphate-5-phosphatase E)
- intu (inturned planar cell polarity protein)
- LOC101885127 (acidic leucine-rich nuclear phosphoprotein 32 family member B)
- macir (macrophage immunometabolism regulator)
- mcrs1 (microspherule protein 1)
- nphp3 (nephronophthisis 3)
- npm3 (nucleophosmin/nucleoplasmin, 3)
- nudc (nudC nuclear distribution protein)
- pcdh15a (protocadherin-related 15a)
- rsph9 (radial spoke head component 9)
- septin12 (septin 12)
- septin15 (septin 15)
- si:ch211-71m22
- si:dkey-202b22
- sirt2 (sirtuin 2 (silent mating type information regulation 2, homolog) 2 (S. cerevisiae))
- tmem17 (transmembrane protein 17)
- tmem237a (transmembrane protein 237a)
- ttc39c (tetratricopeptide repeat domain 39C)
- ttc4 (tetratricopeptide repeat domain 4)
- ttc8 (tetratricopeptide repeat domain 8)
- unc119a1 (unc-119 lipid binding chaperone a1)
- unc119b (unc-119 lipid binding chaperone B)
- vangl2 (VANGL planar cell polarity protein 2)
- wtip (WT1 interacting protein)
- yap1 (Yes1 associated transcriptional regulator)
- zgc:162239 (zgc:162239)

Gene set: sept10
